# ICD10:G379

Organism: Homo sapiens
Source: DISEASES (Jensen lab), knowledge channel; confidence from 1 to 5

Genes annotated directly: confidence 5, MedlinePlus (5):
CYP27B1, HLA-DRB1, TNFRSF1A, IL7R, IL2RA
